Set: Hypogonadism
Species: Homo sapiens
Database: Enrichr library DisGeNET
Set type: genes associated with a disease
Resource: https://www.disgenet.org

Genes (204):
INHA, PHF6, LAS1L, BBS10, ERCC6, GH1, FSHB, CDHR1, REEP6, AHI1, OTUD4, PEX6, ZNF408, ERCC3, BBS7, FAM161A, NECTIN1, CFAP418, RDH12, SHBG, TTC8, ABCD1, TACR3, SPMAP2, SOX10,
MERTK, BBS4, INHBB, XPA, CHD7, TUB, GNRH1, HGSNAT, SLC39A4, RPE65, RLBP1, DDB2, ARHGEF18, NRL, PDE4D, TAC3, IFT27, FGFR1, F10, PRPF4, CNGA1, BBIP1, PRPF3, PROP1, LEP,
DMPK, CGB3, MKS1, EIF2S3, ERCC8, NPHP1, PDE6B, STUB1, IMPG2, TOPORS, RP1, SDCCAG8, FEZF1, PNPLA6, WRN, AR, ZNF513, PSAT1, RPGR, XPC, CYP19A1, RHO, INSL3, ARL6, LHCGR,
PROKR2, KISS1R, STAR, DCAF17, EDN1, STS, CEP290, SAG, CHRNG, EYS, PRPF8, FGF17, PRCD, IFT172, POMGNT1, PEX1, IDH3B, LMNA, PHGDH, BBS1, CYP11A1, SLC29A3, NR0B1, NSMF, CLRN1,
POLD1, PRPF6, SPATA7, ATRX, PPM1B, NEK2, FSCN2, PDE8B, KIZ, FSHR, WDPCP, TSPY1, PREPL, PRKAR1A, BCS1L, SNORD116@, SIL1, RGR, ERCC1, RP2, LHB, ALG1, PROM1, ROM1, PDE6G,
ARSL, LEPR, ERCC2, KISS1, AMH, TRIM32, CYP17A1, AGBL5, CERKL, MKKS, RP9, ZBTB20, LZTFL1, KLHL7, PRPH2, CDKN1C, DHDDS, MAK, USH2A, PCARE, CTNS, NMT2, CUL4B, F5, GUCA1B,
PRPF31, ANOS1, HSD3B1, SIN3A, HJV, ERCC5, MAGEL2, CNGB1, RBP3, NR2E3, CAMKMT, BBS2, RBM28, IGF1, ABCA4, PRKACA, LRAT, SCAPER, CNBP, PRKG1, IMPDH1, PRL, HFE, SEMA4A, ALX4,
CRX, GNRHR, PROK2, STEAP3, BBS12, BBS5, PDE6A, GABRG3, PDE11A, HAMP, CA4, RECQL4, IL17RD, BEST1, ARL2BP, SLC3A1, SMCHD1, CRB1, GNAS, OFD1, IFT140, TULP1, FMR1, BBS9, INPP5K,
SNRNP200, ERCC4, SLC7A14, IFT74
